SRF MCF7 HG19
Homo sapiens, ChEA3, ENCODE ChIP-seq library

Content: genes bound by the factor in one ENCODE ChIP-seq experiment

Putative targets (1520):
MIR4453, PTGES2, SMG7-AS1, TRMT5, GALK2, FRA10AC1, MZT2B, SNHG9, APTX, EIF5B, CEP57L1, DPM1, EIF2D, NOL10, TUG1, MRPL44, AFG3L1P, CMC1, FKBP2, TUBB4B, TYW5, WDR12, ZNF268, ZBTB5, SRFBP1,
WAC, FKBPL, STRADB, TMEM79, NUP214, ODF2, ZBTB4, BET1, GSPT1, FDXR, MRPL30, FOSL2, SNRPA, HNRNPUL2-BSCL2, MRM3, TBC1D14, TBXAS1, MED15, FRG1BP, WWTR1-AS1, RPS27A, SPAST, RBM48, EXOSC9, TIMCC,
BDP1, MRPL13, MRRF, DPY19L3, ASF1B, YIPF2, ZSWIM6, MED23, SRSF11, CDC25C, RFESD, LYSMD3, NAPA, PET117, NAT10, BLOC1S5, ZC3HC1, MED6, BANP, APBB3, IRF7, IRAG1-AS1, DNAH7, RNF7, NDUFA10,
HIGD2A, TEX2, LIAS, ZFYVE26, TTI1, RPS2, TMEM147, MRPS23, POLA1, MTCH1, FAM32A, MED27, SNORD54, TLE4, WDR45B, TASOR2, CYP46A1, TMEM127, B9D1, NR4A2, ZFPL1, WSB1, KBTBD4, KAT5, ZNF778,
DYNLT2, COQ6, EFTUD2, CIAO1, KLC1, SLF1, AHCTF1, CYP20A1, DPH3, TPI1P2, EEF1B2, SPAG7, PHF5A, PARN, KIAA0753, DNAL4, SNORD49B, TBCE, CTCF, SRRM1, SLC38A9, ATP9B, CEP57, TRAK2, SPRYD4,
SSU72, AASDH, TAF3, ACTG1, UBR4, TIMMDC1, NDUFS5, CALR3, TTC1, CAP1, SEPHS2, NUP153, GSTCD, RPS24, PDCD11, RECQL5, HDGF, SAXO6, TMED10, TRMT44, VPS72, SETDB1, RNF166, RAB1B, VGF,
SHPK, DNAAF19, DDX23, MRPL3, PTGER4, UBQLN1, PHF23, NDUFA11, SLC4A2, TCF7, PPWD1, MRPL1, CNN2, DDX59, AARSD1, ANKRA2, TMEM222, RPPH1, ICE1, FTSJ1, ZFAND2A, SRSF2, ARSK, ACO2, SNORA78,
RAD17, MRPL49, OMA1, TWF1, KCTD16, CTNND1, VPS4B, UBE2M, CLTA, PPP1R8, MED19, NOLC1, CLPTM1L, RLF, COX20, PROSER1, PPP2R3B, NUBPL, MRPS17, TUFM, DPP8, TRMT2A, EDC3, TMEM11, ECD,
MYO1E, FAF1, RNASEH1, ZNF653, SELENOK, CCT4, KDM3A, WDHD1, COX16, POLR1F, KYAT1, MRPL21, PSMA6, KLHDC10, FAM149B1, MTERF1, NUP58, OXNAD1, SLX9, SNRPE, CUL7, PCNX3, LRRC14, METTL1, MAPK14,
VAMP4, ARPC4-TTLL3, FCF1, SLC25A53, DRC8, MIR3678, SNRPC, ODAD3, IRF3, UPF2, DIAPH1, FAU, SPOPL, VPS13D, NFXL1, TMEM167B, DRG2, RPRD1B, CAPN2, RAB11A, H4C1, WDR13, GDAP1, ADAT2, STX18-AS1,
GRB2, VPS37A, PSKH1, THAP5, CCDC124, PPP1R37, ZNF585B, DENND1A, MED24, ZC3H13, TNRC6B, DHRS1, CSNK1G1, KIF20A, TUBGCP6, SPTLC1, NACC1, FEM1A, ARL4A, RALY, CPSF4, GIN1, FBXL9P, LINS1, PEX14,
TRAF7, RPS7, BAP1, SLC35A5, H2AC21, TRMT6, POLG, GCAT, MIR4453HG, BARD1, PDCD6, MLEC, PPAN, ATG4B, ANKRD40, RPS25, NUP107, FGD6, DDX55, CAP2, AP4B1, SIX2, TOP3A, CHMP1B, RTEL1-TNFRSF6B,
KRR1, MADD, TNPO3, PFKFB3, C1QTNF6, MAP3K14, STK36, MIR4727, FOXA1, ZNF830, ISY1, OGDH, RNH1, DGAT1, FRS2, PPP1R12B, VIL1, MAPKAPK5, EMG1, PFKFB4, SBDSP1, MTM1, H2BC11, AP3S2, WASHC5,
SEC13, SENP5, NRAS, GSK3A, GOLGA5, LARS1, ZYX, ASXL2, UGDH, SRRD, RRP15, RAB27A, KLHL12, ZNF2, BOD1L1, ATF2, MTHFR, SLC25A40, CHMP4B, SLC33A1, RANBP1, ACTN4, ANKRD17, CTU2, RBSN,
TPM1, USP42, PAEP, CENPQ, CHERP, TBCC, DCP1B, NUDT5, NXT1, ITSN1, KMT5A, PIERCE2, UBL3, ULBP1, SOCS1, COX8A, MTMR4, RBBP5, ERV3-1, ERCC4, DEPTOR, INO80B, MARK2, TTC13, MAGOHB,
RPS19, MAPRE1, LMF2, RAF1, TAF5L, ZER1, CDK11B, TSLIG3B, COG5, GLIPR2, FAM91A1, AFTPH, P4HB, URM1, NIPA2, LIN54, SCD5, TXNDC9, MOCS3, ACOX3, DNAJB12, DSTN, OTUD5, MAPK1IP1L, ALKBH1,
SERPINA5, MTFR2, NTAQ1, DUS2, RRS1, APH1A, DHX38, TMEM208, DSTYK, GLOD4, ZNF23, ATG3, FDXACB1, HSD11B1L, MRPL58, RAB11B, CNOT1, LSM14B, CBX7, AP2B1, SLC39A13, CCDC9, EIF2B4, SART1, TUT7,
DTWD1, COQ7, NFKBIB, SCAND1, TRIAP1, TADA3, RPL26, UTP15, MTIF2, S100PBP, SSNA1, DALRD3, SIRT2, SREK1, POLDIP2, TMEM237, MBNL1-AS1, TAF9, GBP2, TATDN2, NAA20, PIK3R4, USP16, RELB, SLC35A4,
AP4M1, NUMBL, RPN2, EIF4G2, TERF2IP, MYC, RPL23, DHDDS, DDX31, RBM39, PRRT3, ARF6, NHP2, TMEM167A, RFC1, CENPW, RTEL1, H3-3B, TTLL5, CTDSP1, HSF2BP, CCNA2, ELL, MRPL34, CDKN3,
GORASP1, PSMB2, TPD52L2, POLD1, SKIC3, HNRNPD, AREL1, MITD1, INTS1, ZBTB26, MAPKBP1, DCP1A, ATG5, MMS19, NDUFV1, TMX2, KRAS, RABL3, OAS3, SLIRP, BTBD1, OTUD7B, SHMT1, DPH1, IPO4,
HNRNPA1L2, RRP1, ABCF2, ZNF461, TUSC3, NIF3L1, RPL21P28, ECH1, ANAPC2, ZNF219, ATG16L1, LSG1, GNB2, MRPL40, SNORD12, GFM2, NAXD, LPP, MTIF3, SSBP1, TPT1, SLC38A6, UBE4A, NAF1, SLC39A3,
BMS1, SENP1, MUL1, ZFYVE21, ZNF337, ZNF548, ORC2, RPL8, TFIP11, BROX, PHF7, MED9, KLHL23, DET1, TMX2-CTNND1, RRAS, MRM2, TCEA1, SNORD15A, CCPG1, VPS45, PARP2, SP1, FOSB, LPP-AS2,
TSPAN2, RBM42, ATRIP, HSPA12A, RND3, EXTL2, RMND1, ATP5MK, BPGM, ZBTB25, DDX27, GATC, TMEM203, PDCL3, LMCD1, ZRANB2, GBE1, BUD23, CCNT1, ANAPC10, NUF2, EIF5, KATNB1, CCT8, SMARCAD1,
MIIP, ETF1, SBDS, LMAN2L, NR1H2, EARS2, CBLL1, SAP30BP, ZNF787, GOLM2, NDUFAF1, ING4, MDN1, ADAT1, NUP133, FBXL18, VPS28, ZNF497, TAF11, SERTAD3, SUPT4H1, EBF3, SEPTIN7P2, ZFP62, SGF29,
UBE2T, ACAP2, GPR158, OSBPL2, PRKACB, ZNF277, ZNF252P, TUT1, RBM28, MTTP, LUC7L2, SLC25A46, NDUFB6, ZNF7, ACTR3, METTL9, TUFT1, EIF2A, PGBD4, PDE7A, ZNF76, STK16, NAA40, SF3A3, TBL3,
PLPPR2, CGGBP1, SIKE1, NFX1, TMED2, ZCCHC17, EEF1AKMT1, PEX13, GPHN, GRN, RRP1B, SCAF1, ZSCAN31, IDH3B, TRIP4, FAM76B, MIR3913-2, ZNF410, GINS3, SUPV3L1, NDUFA5, CTDP1, RNU11, PDE8A, CFAP251,
SRPRA, IMMT, WIPI1, PIGO, TRAPPC12, C8G, SNORD60, NFE2L2, TXNL4B, TRAPPC2B, TMEM184C, INTS12, RAD51AP2, WDR75, PELP1, ACYP2, ZNF646, UBP1, RSRC1, MMUT, RPLP2, COPS8, NFYA, TAB3, PARS2,
LMBR1, POC1B-GALNT4, H2AC20, ALKBH5, GTPBP10, AIMP1, SLC25A3, HIRA, PEX16, RSAD1, U2SURP, TYW2, E4F1, RPL24, NOBOX, HMGXB4, ZNF837, TMEM198B, TMEM25, ATR, HNRNPA3, ATAD3B, URB2, RARS1, RPS6KB2,
MCM7, GPAM, STK11IP, PTPN11, GADD45G, MORF4L1, EXOC2, FANCC, ENY2, ATF7IP, MORN1, OCEL1, ADPGK, JMJD6, FBXW2, SENP3-EIF4A1, TOP3B, GATAD2A, CRIPT, METTL13, SLC25A16, COPE, LACTB, RPL9, SRF,
RAP2B, COMMD2, TMEM63A, RELL1, PFAS, NME1-NME2, H2BC21, HDAC6, RPIA, CAMTA2, METTL14, ALG10B, GTF3C4, PIKFYVE, CIDECP1, THUMPD1, CCDC85C, RAE1, EIPR1, MAML1, MIR4515, CCDC191, ZNF805, ARC, NCAPH2,
ARID3B, YJU2B, CCAR2, ABCE1, PHB2, ZNF251, COPS4, MRPS31, MAPK7, MAGED1, MRPS15, FOSL1, POLR3C, DARS2, KIAA0825, IREB2, VMA12, NELFA, ZNF701, GATAD1, LRRC57, PPP2R5D, PABPN1, PARP1, ELK1,
EMC4, NUDCD1, MRPL2, CTNNBIP1, STX4, TMUB2, STX18, VCPKMT, PEX12, RBM6, MRPL4, SMG5, FAM161B, UBE3B, HAT1, COX19, EIF2B1, WDR4, PIGG, TMEM9B, PRPF31, MTRF1L, KDM5A, COX6A1, RAD54L,
ELOC, PALB2, GPKOW, UBFD1, GTF3C2, PURB, PITPNA, TFG, MIR4657, CEP120, DZANK1, CARF, LRRC40, PSCA, IPO11, ISCU, CLCN6, CEP70, FASTKD4, IFT74, TMEM39A, MXD1, EXD3, H2AC8, DDX51,
DNAJC14, NVL, SVOP, PIGF, CENPK, BRWD1-AS2, ZNF841, AURKAIP1, MANSC1, FBXL19-AS1, PRUNE2, YARS1, RPL29, RAB3C, ACAD9, SECISBP2, EEF1AKMT3, SNHG10, RASAL2, DGKH, U2AF1, RNF8, RAPGEF6, RCE1, COQ8A,
IPO13, TTC21A, GTF2E1, SKIC8, RNF25, ZNF74, PDCD5, IER2, PSMD5, DNTTIP1, PCF11, UBTD1, ALG10, SNHG7, TPR, AK8, PNN, RSU1, BOD1, TRMT10C, ZC3H15, TRAPPC2, POC5, H4C6, GCSH,
PRIMPOL, TPRKB, RPN1, NCBP2, NHLRC3, RECQL4, TRMT61B, UBAP2, MBD1, MOB4, SOCS4, PSME3, TSLIG3A, ACTR2, NTAN1, FOXN2, KCNJ11, HELQ, FAM151B, POC1B, WDR25, ZNHIT3, SUCLG1, STAT2, CRYZL1,
KAT8, SMG7, STAG1, IQGAP1, WARS1, BCL10, TLE3, MIR615, CLPB, SINHCAF, NOSIP, ELK4, DDX18, NOP16, RANBP6, DHPS, DUSP10, WDR11, PUM3, OSGIN2, DBF4, STX16, MIR933, BBIP1, CCT6B,
SIX4, STX16-NPEPL1, ZNHIT2, RWDD1, KMT2B, NDOR1, EGR1, ST13, SPATA2L, TMEM41A, PRMT3, MBTPS2, HSPB1, COG3, PIGU, GTF2H3, MGRN1, EID1, WDR74, DEGS1, INTS4, SSH3, ZNF706, MRPL9, PSMD3,
DMAP1, CKS2, NOC4L, E2F8, PPHLN1, RNPS1, MAD1L1, TEP1, PEX3, ACTR1B, INO80B-WBP1, CCDC90B, PPAN-P2RY11, UVRAG, SCAND2P, DCTN6, RPS15A, HIPK1, XRCC4, CCDC77, BRWD1, ADRM1, XRCC3, CDADC1, WDR24,
MAN2C1, POP4, INPP5K, PPP4R3A, PTER, COQ4, MYH9, ABT1, MIB2, ZBTB1, SNHG5, MRPL39, SERPINH1, ADSS2, VPS25, ZC3H3, SRRT, OAZ3, TBCK, SNRPB2, ZNF576, PVR, SLC43A1, NEMP1, SHB,
TRUB2, RPS20, SLC35E1, CHD6, TMEM134, ZNF614, ZNF227, ZNF644, THAP4, LINC00921, CNOT7, XPNPEP3, THUMPD3, ZNF721, MAP3K7, MCL1, EIF6, ZBTB45, CCDC86, MTERF4, CEP104, RUNDC1, CCNK, HTRA2, NSDHL,
KARS1, MOSPD3, DDX28, PPP1R12A, RAB11FIP1, XPC, MECR, ZFYVE1, MFN2, OPA1, NUFIP1, SNAPC5, WDR36, DNAJB9, GPALPP1, PNKP, ISG15, FBXO45, APRT, IGHMBP2, PPP6R1, FAM3A, PEX1, RPL21, PINX1,
TMEM179B, PHLDA1, SPRR2C, SCAF11, PDLIM7, GLUD1, TBP, BATF2, JUNB, NSMCE2, AIDA, EMC3, TRAPPC4, MRPL48, PPP1R15B, KLHDC4, SERPINI1, DCUN1D3, RSPH3, ZC3H6, MMGT1, FERMT2, HACD1, CCDC59, CPSF1,
ZNF764, OTUD6B, DUSP2, BCL2L2-PABPN1, SPAG9, EXOSC4, ACTB, SESN1, HS1BP3, HAUS5, BANF1, EGR3, FBXO7, NUP155, RAB5B, BRMS1, COPS7A, TTC9C, KDM8, SNRPB, RER1, RSPH1, ZNF165, SNRPA1, ADAR,
MIR1281, TRAF3IP2-AS1, ZNF687, SLC44A1, USP30, MICU2, AURKA, DNM2, HDLBP, ZSWIM4, SSR4P1, PRKDC, MEGF8, CDC23, EMC9, EIF2B2, ANXA3, PFKM, SEPTIN7P9, PPIL3, MKRN2, C1D, UMPS, GRK6, YWHAZ,
PWP1, MTHFSD, PTCD1, CS, ST3GAL1, SNORD55, RPS27, MCTS1, WDR31, PRPF6, TRAP1, ARHGAP1, ZC3H18, GTF2A1, IFT56, VEZT, PRORP, EGR4, BRD8, PUS10, EIF3H, MINDY2, ZCRB1, PPIG, ORMDL3,
TAOK3, MOAP1, TPM2, PA2G4, EIF2B3, HOXA5, ACP6, CDK11A, CMTR1, KDSR, RUVBL1, MRPS35, TMBIM4, PCNP, DNAJB11, DNAJC30, MZT2A, CSTF2T, RIF1, YIPF5, FBXW9, STX10, SLC35F5, CTNS, CAPN10,
LDB3, NCAPG2, USPL1, RNF139, WFDC3, IKZF2, SETD3, SNIP1, UTP3, NDUFS1, BCL2L12, RPS8, TOMM6, TEX13A, EDC4, PEMT, LRRC8A, LANCL2, CCNT2, PAK1IP1, SEC11A, MPDU1, EIF2AK3, BBS1, COPS2,
ZNF846, RPL22, ASB7, MOB3C, RNF141, HEXD, ITGB6, CPT2, BTRC, BYSL, CCDC12, SERP1, SNX17, QTRT2, ACIN1, TRUB1, IST1, CAPN13, AQR, SEC16A, DFFB, NME1, NEU1, SP140L, MRPS10,
TFPT, EIF3D, SEPTIN2, HPS4, ZNF304, AMN1, PGD, TBC1D10B, WHAMM, RPL38, NKAP, POLR2K, TBCCD1, CWF19L1, JRK, TOPBP1, CDK5RAP1, TRAPPC10, MRPL16, GPATCH4, HOMER1, HNRNPUL2, ATG7, TRIM41, AUP1,
NUP42, RAET1K, SNRNP40, DYNC2I1, FBXW5, CDK5, MYL6, GTF3C3, AP1G1, ARPC4, UBALD1, PRR14, CLEC16A, TSR2, ZNF283, RNASEH1-DT, MIR638, SCAI, PRKCSH, RAD18, UCKL1, GAN, CCDC97, CASP3, SNF8,
DCTN5, DCAF10, SHOC2, PRDM4, NGDN, COMMD5, PEF1, COL23A1, ZNF575, UBR2, RBM19, VCL, PSMD11, MIR4522, PPIL4, SYNJ2, FOXRED1, PLAA, PPIA, PPM1B, ERCC5, CETN2, USP8, HBS1L, PRKAB2,
ZNF547, MTG2, PPP2R3C, COX7A2, TMEM106C, ZNF839, CENPBD1P, LSM3, TARS2, AP2M1, FANCD2, ATXN1L, SLC1A5, THOC1, DHX33, TPK1, USP20, RNF115, LYRM1, RBM18, OPA3, GLB1L, ISY1-RAB43, ZNF460, METTL4,
KLHL20, MLST8, FOS, MAGOH, RRM1, ZNF444, DCLRE1B, ITFG2, TBC1D12, SF3B5, ENTPD5, THEM4, TYW1, TOP1MT, NUBP2, DSCAM-AS1, UBA52, RPL10, DOCK4, DNTTIP2, CWC25, YEATS4, SENP3, ZNF180, ZNF133,
USP14, GLRX5, MED20, LRP12, UBAC1, GM2A, MCM4, DLD, DUSP5, METTL23, DDX19A, NOL11, MAP3K13, SSR3, NDUFS3, BMS1P4, SURF6, LENG9, EPN1, ATXN1, ZCCHC3, RPS11, IRGQ, SLC9B1, ZNF408,
NOXA1, NR2F6, MAF1, ZNF350, PDCD7, PLA2G15, NSA2, TXNDC17, RFX5, INO80, PRC1, LATS1, CMAS, BRD3OS, PABIR1, SPHK2, CAND1, REV3L, NUDT1, NUP54, PRKRIP1, PSMG4, GOLGA1, ZFP36, DUS4L,
GCC1, POLR2A, WDR1, LAMTOR5, LAS1L, SND1, KLC4, NDC80, PTMA, ERLIN2, CCT2, CCNB1IP1, ESS2, DDX49, RMDN3, SMG8, POLR3F, REXO4, C2CD5, DXO, INTS5, NUMB, FAF2, WDR53, EIF1AD,
INPP5A, PRRG2, ZNF140, ZNF26, LAMC2, GUK1, ZNF569, MORC3, ZNF263, GHITM, MRPL55, FAN1, HIPK2, FZD2, SPSB3, SETD5, FUBP3, SLC61A1, SNX18, LARP7, SHARPIN, DIPK1A, SMCR8, KBTBD2, RPL18,
LCMT1, RANBP2, SAE1, E2F3, KPTN, MEIS1, GRPEL2, H2BC8, HAUS2, MTBP, ARV1, MIR3913-1, TRMT10A, KCTD10, POMT1, VIRMA, ZMPSTE24, LMAN2, MRPL24, ZNF331, ZCCHC9, XAB2, TMEM106B, TERC, ZMIZ2,
BLOC1S5-TXNDC5, ABCB10, ALS2, MCM8, PLEKHG2, MRPS18C, RPS3, PDCD10, CEP350, CEACAM21, HEATR5A, SLC35B1, CSTF1, TIMP3, MACC1, PSTK, PHKG2, DDOST, OFD1, SNORA21, RPS16, CDC123, EBF2, GLRX3, CDCA5,
RPL32, KLF7, TSN, ZNF668, CPPED1, ZNF384, CENPL, NPHP1, TOMM22, LENG8, NRDC, MYL12A, RAB8B, PLOD1, BCL2L2, RGS5, VMAC, RSF1, ZNRD2, SYNCRIP
